# positive regulation of dopamine receptor signaling pathway

Organism: Gallus gallus
Source: Gene Ontology annotations
Aspect: biological process
Evidence codes: IEA electronic annotation

Any process that activates or increases the frequency, rate or extent of the dopamine receptor protein signaling pathway. A dopamine receptor signaling pathway is the series of molecular signals generated as a consequence of a dopamine receptor binding to one of its physiological ligands.

Genes annotated directly (3):
- VPS35 (VPS35 retromer complex component): involved in, IEA
- CAV2 (caveolin 2): involved in, IEA
- LRRK2 (leucine rich repeat kinase 2): involved in, IEA

Further genes annotated to more specific terms (1):
PRMT5

Identifier: GO:0060161
Synonyms: positive regulation of dopamine receptor signalling pathway
Parent terms: is a positive regulation of G protein-coupled receptor signaling pathway; is a regulation of dopamine receptor signaling pathway
Regulates: positively regulates G protein-coupled dopamine receptor signaling pathway
Child terms with annotated genes: positive regulation of adenylate cyclase-inhibiting dopamine receptor signaling pathway (1)
